# pyrimidine ribonucleotide metabolic process

Organism: Gallus gallus
Source: Gene Ontology annotations
Aspect: biological process
Evidence codes: IEA electronic annotation

The chemical reactions and pathways involving a pyrimidine ribonucleotide, a compound consisting of nucleoside (a pyrimidine base linked to a ribose sugar) esterified with a phosphate group at either the 3' or 5'-hydroxyl group of the sugar.

Genes annotated directly (1):
- CDA (cytidine deaminase): involved in, IEA

Further genes annotated to more specific terms (30):
NME7 UPP2 NME8 ENTPD6 NME1 NME5 NME6 DHODH UPB1 UPP1 LOC776992 CTPS1 UMPS DPYD AK9 CMPK1 NME2 CTPS2 UCK1 NT5M ENTPD4 UCKL1 AK3 ENTPD7 UCK2
A0A8V0XQY2 NME3 CAD ENTPD5 NT5C3A

Identifier: GO:0009218
Synonyms: pyrimidine ribonucleotide metabolism
Parent terms: is a pyrimidine nucleotide metabolic process; is a ribonucleotide metabolic process
Child terms with annotated genes: pyrimidine ribonucleotide biosynthetic process (20); pyrimidine ribonucleotide catabolic process (12); CMP metabolic process (9); CTP metabolic process (14); TMP metabolic process (2); UDP metabolic process (9); UMP metabolic process (12); UTP metabolic process (9); CDP metabolic process (2)
